# DUSP16

Organism: Homo sapiens
Source: Harmonizome dataset DEPOD Substrates of Phosphatases
Set type: phosphatase
Association: substrate-phosphatase associations from curation of literature and protein informatics databases
Measurement: association by data aggregation

dual specificity phosphatase 16. This gene encodes a mitogen-activated protein kinase phosphatase that is a member of the dual specificity protein phosphatase subfamily. These phosphatases inactivate their target kinases by dephosphorylating both the phosphoserine/threonine and phosphotyrosine residues. The encoded protein specifically regulates the c-Jun amino-terminal kinase (JNK) and extracellular signal-regulated kinase (ERK) pathways.[provided by RefSeq, May 2010] (NCBI Entrez Gene Database, 80824)

Genes (2):
MAPK9, MAPK10

Link: http://www.koehn.embl.de/depod/showp.php?gene=DUSP16
